histone H4K20me1 reader activity
Mus musculus, Gene Ontology annotations

A histone reader that recognizes a histone H4 monomethylated at lysine 20.

Identifier: GO:0140117
Parent terms: is a histone H4 reader activity
Aspect: molecular function
Evidence codes: IEA electronic annotation; ISO sequence orthology

Genes annotated directly (4):
- L3mbtl1 (L3MBTL1 histone methyl-lysine binding protein): enables, ISO
- L3mbtl2 (L3MBTL2 polycomb repressive complex 1 subunit): enables, IEA
- Mbtd1 (mbt domain containing 1): enables, IEA
- Ncapg2 (non-SMC condensin II complex, subunit G2): enables, IEA
